# alkylglycerol kinase activity

Organism: Gallus gallus
Source: Gene Ontology annotations
Aspect: molecular function
Evidence codes: IEA electronic annotation

Catalysis of the reaction: 1-alkyl-sn-glycerol + ATP = 1-alkyl-sn-glycerol 3-phosphate + ADP + 2 H+.

Genes annotated directly (2):
- DGKZ (diacylglycerol kinase zeta): enables, IEA
- DGKA (diacylglycerol kinase alpha): enables, IEA

Identifier: GO:0047649
Parent terms: is a kinase activity; is a phosphotransferase activity, alcohol group as acceptor
